Organism: Saccharomyces cerevisiae
Source: YeastCyc, ConsensusPathDB

Genes (3):
CEM1, FAS1, FAS2

Pathway: fatty acid biosynthesis initiation
